Relations of Homo sapiens LSMEM1 in curated interaction databases, through Pathway Commons

LSMEM1 interacts with APP (BioGRID) [PMID 21832049]; CD53 (IntAct/BioGRID) [PMID 32296183]; FBXO28 (BioGRID) [PMID 33961781]; IFNGR2 (BioGRID) [PMID 33961781]; LSMEM2 (IntAct/BioGRID) [PMID 25416956, 32296183]; MAL (IntAct/BioGRID) [PMID 25416956]; PPP1R10 (BioGRID) [PMID 33961781]; SRC (BioGRID) [PMID 33961781]; TMEM80 (IntAct/BioGRID) [PMID 32296183]; ZDHHC15 (IntAct/BioGRID) [PMID 32296183].